Organism: Saccharomyces cerevisiae S288C
Source: Saccharomyces Genome Database phenotype annotations

Genes whose perturbation gives this phenotype (45):
- COG5 (Golgi transport complex subunit COG5): null, homozygous diploid, systematic mutation set, colony size reduced by more than 30% relative to the control PMID:36519157
- LEM3 (Lem3p): null, homozygous diploid, systematic mutation set, colony size reduced by more than 30% relative to the control PMID:36519157
- ISA2 (Isa2p): null, homozygous diploid, systematic mutation set, colony size reduced by more than 30% relative to the control PMID:36519157
- PHO86 (Pho86p): null, homozygous diploid, systematic mutation set, colony size reduced by more than 30% relative to the control PMID:36519157
- YBR287W (uncharacterized protein): null, homozygous diploid, systematic mutation set, colony size reduced by more than 30% relative to the control PMID:36519157
- PHO84 (phosphate transporter PHO84): null, homozygous diploid, systematic mutation set, colony size reduced by more than 30% relative to the control PMID:36519157
- YML122C (uncharacterized protein): null, homozygous diploid, systematic mutation set, colony size reduced by more than 30% relative to the control PMID:36519157
- GDA1 (guanosine diphosphatase): null, homozygous diploid, systematic mutation set, colony size reduced by more than 30% relative to the control PMID:36519157
- YKL118W: null, homozygous diploid, systematic mutation set, colony size reduced by more than 30% relative to the control PMID:36519157
- HIR2 (Hir2p): null, homozygous diploid, systematic mutation set, colony size reduced by more than 30% relative to the control PMID:36519157
- ARL1 (Arf family GTPase ARL1): null, homozygous diploid, systematic mutation set, colony size reduced by more than 30% relative to the control PMID:36519157
- YPT6 (Rab family GTPase YPT6): null, homozygous diploid, systematic mutation set, colony size reduced by more than 30% relative to the control PMID:36519157
- SUR1 (mannosylinositol phosphorylceramide synthase catalytic subunit SUR1): null, homozygous diploid, systematic mutation set, colony size reduced by more than 30% relative to the control PMID:36519157
- VCX1 (Vcx1p): null, homozygous diploid, systematic mutation set, colony size reduced by more than 30% relative to the control PMID:36519157
- VPS63 (Vps63p): null, homozygous diploid, systematic mutation set, colony size reduced by more than 30% relative to the control PMID:36519157
- TRM9 (tRNA (carboxymethyluridine(34)-5-O)-methyltransferase): null, homozygous diploid, systematic mutation set, colony size reduced by more than 30% relative to the control PMID:36519157
- VMA1 (H(+)-transporting V1 sector ATPase subunit A): null, homozygous diploid, systematic mutation set, colony size reduced by more than 30% relative to the control PMID:36519157
- YDR445C: null, homozygous diploid, systematic mutation set, colony size reduced by more than 30% relative to the control PMID:36519157
- VMA2 (H(+)-transporting V1 sector ATPase subunit B): null, homozygous diploid, systematic mutation set, colony size reduced by more than 30% relative to the control PMID:36519157
- LOA1 (lysophosphatidic acid acyltransferase LOA1): null, homozygous diploid, systematic mutation set, colony size reduced by more than 30% relative to the control PMID:36519157
- SSO2 (syntaxin): null, homozygous diploid, systematic mutation set, colony size reduced by more than 30% relative to the control PMID:36519157
- GDT1 (putative ribosome biosynthesis protein GDT1): null, homozygous diploid, systematic mutation set, colony size reduced by more than 30% relative to the control PMID:36519157
- YNL120C: null, homozygous diploid, systematic mutation set, colony size reduced by more than 30% relative to the control PMID:36519157
- VPS9 (guanine nucleotide exchange factor VPS9): null, homozygous diploid, systematic mutation set, colony size reduced by more than 30% relative to the control PMID:36519157
- MRL1 (Mrl1p): null, homozygous diploid, systematic mutation set, colony size reduced by more than 30% relative to the control PMID:36519157
- ARF1 (Arf family GTPase ARF1): null, homozygous diploid, systematic mutation set, colony size reduced by more than 30% relative to the control PMID:36519157
- CNB1 (calcineurin regulatory subunit B): null, homozygous diploid, systematic mutation set, colony size reduced by more than 30% relative to the control PMID:36519157
- CRZ1 (DNA-binding transcription factor CRZ1): null, homozygous diploid, systematic mutation set, colony size reduced by more than 30% relative to the control PMID:36519157
- NCS2 (Ncs2p): null, homozygous diploid, systematic mutation set, colony size reduced by more than 30% relative to the control PMID:36519157
- HIT1 (Hit1p): null, homozygous diploid, systematic mutation set, colony size reduced by more than 30% relative to the control PMID:36519157
- PHO4 (phosphate-sensing transcription factor PHO4): null, homozygous diploid, systematic mutation set, colony size reduced by more than 30% relative to the control PMID:36519157
- COG6 (Golgi transport complex subunit COG6): null, homozygous diploid, systematic mutation set, colony size reduced by more than 30% relative to the control PMID:36519157
- AKL1 (serine/threonine protein kinase AKL1): null, homozygous diploid, systematic mutation set, colony size reduced by more than 30% relative to the control PMID:36519157
- PHO2 (Pho2p): null, homozygous diploid, systematic mutation set, colony size reduced by more than 30% relative to the control PMID:36519157
- SIF2 (Sif2p): null, homozygous diploid, systematic mutation set, colony size reduced by more than 30% relative to the control PMID:36519157
- MCK1 (serine/threonine/tyrosine protein kinase MCK1): null, homozygous diploid, systematic mutation set, colony size reduced by more than 30% relative to the control PMID:36519157
- TPS1 (alpha,alpha-trehalose-phosphate synthase (UDP-forming) TPS1): null, homozygous diploid, systematic mutation set, colony size reduced by more than 30% relative to the control PMID:36519157
- ARL3 (Arf family GTPase ARL3): null, homozygous diploid, systematic mutation set, colony size reduced by more than 30% relative to the control PMID:36519157
- MRT4 (ribosome assembly factor MRT4): null, homozygous diploid, systematic mutation set, colony size reduced by more than 30% relative to the control PMID:36519157
- TRK1 (Trk1p): null, homozygous diploid, systematic mutation set, colony size reduced by more than 30% relative to the control PMID:36519157
- RPS1A (40S ribosomal protein eS1 RPS1A): null, homozygous diploid, systematic mutation set, colony size reduced by more than 30% relative to the control PMID:36519157
- SSZ1 (ribosome-associated complex protein SSZ1): null, homozygous diploid, systematic mutation set, colony size reduced by more than 30% relative to the control PMID:36519157
- TRS85 (Trs85p): null, homozygous diploid, systematic mutation set, colony size reduced by more than 30% relative to the control PMID:36519157
- SAC7 (GTPase-activating protein SAC7): null, homozygous diploid, systematic mutation set, colony size reduced by more than 30% relative to the control PMID:36519157
- SYS1 (Sys1p): null, homozygous diploid, systematic mutation set, colony size reduced by more than 30% relative to the control PMID:36519157

Phenotype: resistance to chemicals: decreased (gadolinium(3+))
Parent terms: is a resistance to chemicals: decreased
